GO term: voltage-gated monoatomic ion channel activity involved in regulation of presynaptic membrane potential
Species: Homo sapiens
Database: Gene Ontology annotations
Description: Voltage-gated ion channel activity, occurring in the presynaptic membrane, involved in regulation of presynaptic membrane potential. This is a key step in synaptic transmission, following the arrival of an action potential at the synapse.
Identifier: GO:0099508
Synonyms: voltage gated ion channel activity involved in regulation of presynaptic membrane potential; voltage-dependent ion channel activity involved in regulation of pre-synaptic membrane potential; voltage-dependent ion channel activity involved in regulation of presynaptic membrane potential; voltage-gated ion channel activity involved in regulation of pre-synaptic membrane potential
Parent terms: is a voltage-gated monoatomic ion channel activity
Aspect: molecular function
Evidence codes: IDA direct assay; IEA electronic annotation; IMP mutant phenotype; NAS non-traceable author statement

Genes annotated directly (3):
- KCNJ11 (potassium inwardly rectifying channel subfamily J member 11): enables, IDA PMID:18945825; IMP PMID:18945825; NAS PMID:18945825; IEA
- KCNJ8 (potassium inwardly rectifying channel subfamily J member 8): enables, IDA PMID:18945825; IMP PMID:18945825; NAS PMID:18945825; IEA
- SCN1A (sodium voltage-gated channel alpha subunit 1): enables, IDA PMID:22150645; IMP PMID:22150645; NAS PMID:22150645

Genes annotated directly: enables, IEA (7):
KCNC2 KCNC1 KCNMB4 KCNA2 KCNJ3 KCNA4 SCN10A
